Organism: Caenorhabditis elegans
Source: Gene Ontology annotations
Aspect: biological process
Evidence codes: IBA biological aspect of ancestor

Genes annotated directly (1):
- emb-8 (NADPH--cytochrome P450 reductase): involved in, IBA

GO term: nitric oxide biosynthetic process
The chemical reactions and pathways resulting in the formation of nitric oxide, nitrogen monoxide (NO), a colorless gas only slightly soluble in water.
Identifier: GO:0006809
Synonyms: nitric oxide anabolism; nitric oxide biosynthesis; nitric oxide formation; nitric oxide synthesis
Parent terms: is a biosynthetic process; is a nitric oxide metabolic process
